# BVES

Organism: Homo sapiens
Source: miEAA, miRTarBase mature

microRNAs (66):
hsa-miR-4768-3p, hsa-miR-567, hsa-miR-204-3p, hsa-miR-7160-5p, hsa-miR-3192-5p, hsa-miR-3689b-3p, hsa-miR-6883-5p, hsa-miR-6893-5p, hsa-miR-6867-5p, hsa-miR-5690, hsa-miR-3178, hsa-miR-6808-5p, hsa-miR-6785-5p, hsa-miR-8076, hsa-miR-514a-5p, hsa-miR-4528, hsa-miR-4284, hsa-miR-1827, hsa-miR-124-3p, hsa-miR-330-5p, hsa-miR-4314, hsa-miR-1273h-5p, hsa-miR-6499-5p, hsa-miR-485-5p, hsa-miR-6746-5p,
hsa-miR-6799-5p, hsa-miR-4728-5p, hsa-miR-7106-5p, hsa-miR-149-3p, hsa-miR-223-5p, hsa-miR-5588-3p, hsa-miR-6884-5p, hsa-miR-4646-5p, hsa-miR-6771-5p, hsa-miR-1277-5p, hsa-miR-3924, hsa-miR-4722-5p, hsa-miR-7977, hsa-miR-6780a-5p, hsa-miR-3613-3p, hsa-miR-383-3p, hsa-miR-615-3p, hsa-miR-326, hsa-miR-5011-5p, hsa-miR-511-3p, hsa-miR-3689a-3p, hsa-miR-5192, hsa-miR-1295a, hsa-miR-940, hsa-miR-24-3p,
hsa-miR-190a-3p, hsa-miR-3688-3p, hsa-miR-18a-5p, hsa-miR-6505-5p, hsa-miR-619-5p, hsa-miR-3689c, hsa-miR-4649-3p, hsa-miR-4693-3p, hsa-miR-297, hsa-miR-665, hsa-miR-510-5p, hsa-miR-6779-5p, hsa-miR-30b-3p, hsa-miR-2114-5p, hsa-miR-574-5p, hsa-miR-6506-5p
